microRNA set: Tcaim
Species: Mus musculus
Database: miEAA, miRTarBase mature

microRNAs (4):
- mmu-miR-335-5p
- mmu-miR-3105-3p
- mmu-miR-3471
- mmu-miR-3087-3p
